Organism: Drosophila melanogaster
Source: Gene Ontology annotations
Aspect: biological process
Evidence codes: IBA biological aspect of ancestor; IEA electronic annotation; IMP mutant phenotype; NAS non-traceable author statement

Genes annotated directly (5):
- GAA1: involved in, IMP PMID:30914202; NAS PMID:33496978; IBA
- PIG-K: involved in, IMP PMID:30914202; NAS PMID:33496978; IEA; IBA
- PIG-S: involved in, IMP PMID:30914202; NAS PMID:33496978; IEA; IBA
- PIG-T: involved in, IMP PMID:30914202; NAS PMID:33496978; IEA; IBA
- PIG-U: involved in, IMP PMID:30914202; NAS PMID:33496978; IEA; IBA

Complexes and other annotated entities (1):
- GPI-anchor transamidase complex: involved in, NAS PMID:33496978

GO term: attachment of GPI anchor to protein
A transamidation reaction that results in the cleavage of the polypeptide chain and the concomitant transfer of the GPI anchor to the newly formed carboxy-terminal amino acid of the anchored protein. The cleaved C-terminal contains the C-terminal GPI signal sequence of the newly synthesized polypeptide chain.
Identifier: GO:0016255
Parent terms: is a protein maturation; part of GPI anchored protein biosynthesis
